# activin receptor activity, type I

Organism: Drosophila melanogaster
Source: Gene Ontology annotations
Aspect: molecular function
Evidence codes: IBA biological aspect of ancestor; IDA direct assay

Combining with activin-bound type II activin receptor to initiate a change in cell activity; upon binding, acts as a downstream transducer of activin signals.

Genes annotated directly (2):
- babo (baboon): enables, IDA (part of activin receptor signaling pathway; has input myo) PMID:16098524; IDA (has input daw; part of activin receptor signaling pathway; has input Actbeta; part of activin receptor signaling pathway; has input Smox) PMID:18820452; IDA (has input Smox; part of activin receptor signaling pathway) PMID:9887103; IBA
- tkv (thickveins): enables, IBA

Identifier: GO:0016361
Synonyms: type I activin receptor activity
Parent terms: is a activin receptor activity
